Relations of Homo sapiens PDE12 in curated interaction databases, through Pathway Commons

PDE12 interacts with AARS2 (BioGRID) [PMID 34079125]; ADSL (BioGRID) [PMID 22863883]; APEX1 (BioGRID) [PMID 26344197]; APEX2 (BioGRID) [PMID 22939629]; ARIH1 (BioGRID) [PMID 27565346]; ATP6V1A (BioGRID) [PMID 35831314]; ATP6V1B2 (BioGRID) [PMID 35831314]; AUH (BioGRID) [PMID 32877691]; BAG6 (IntAct/BioGRID) [PMID 26496610]; BIRC3 (BioGRID) [PMID 30948266]; BRCA1 (BioGRID) [PMID 26831064]; C1QBP (BioGRID) [PMID 32877691]; C9orf78 (BioGRID) [PMID 35241646]; CCNF (BioGRID) [PMID 33729478]; CFTR (IntAct) [PMID 36012204]; CHCHD2 (BioGRID) [PMID 27499296]; CLPP (BioGRID) [PMID 31056398, 32628020]; COPS5 (IntAct/BioGRID) [PMID 21145461]; COX8A (BioGRID) [PMID 34079125]; CS (BioGRID) [PMID 32877691, 34079125]; CUL1 (BioGRID) [PMID 26344197]; CUL3 (IntAct/BioGRID) [PMID 21145461]; CUL5 (BioGRID) [PMID 22863883]; DCTPP1 (BioGRID) [PMID 22863883]; DHRS4 (BioGRID) [PMID 33961781].
PDE12 interacts with DNAJB1 (BioGRID) [PMID 22863883]; DNAJC15 (BioGRID) [PMID 33957083]; DNAJC19 (BioGRID) [PMID 33957083]; DNLZ (BioGRID) [PMID 33961781]; EGLN3 (BioGRID) [PMID 26972000]; EHD1 (BioGRID) [PMID 22863883]; ENOPH1 (BioGRID) [PMID 35831314]; EP300 (BioGRID) [PMID 33742100]; EXD2 (BioGRID) [PMID 32877691]; FBXO7 (BioGRID) [PMID 27503909]; GATD3 (BioGRID) [PMID 32877691]; GFM1 (BioGRID) [PMID 32877691]; HINT2 (BioGRID) [PMID 32877691]; HSCB (IntAct/BioGRID) [PMID 28380382, 33957083]; HSPA1A (BioGRID) [PMID 32687490]; HSPA1B (BioGRID) [PMID 32687490]; HSPA7 (BioGRID) [PMID 32687490]; HSPD1 (IntAct/BioGRID) [PMID 29568061]; IMMP2L (IntAct/BioGRID) [PMID 31617661]; INTS14 (IntAct/BioGRID) [PMID 26496610]; JAZF1 (IntAct) [PMID 35016035]; LMBR1L (BioGRID) [PMID 31073040]; LONP1 (BioGRID) [PMID 33961781]; LRRK2 (IntAct) [PMID 31046837]; MAPT (BioGRID) [PMID 36634849].
PDE12 interacts with MCU (BioGRID) [PMID 32877691]; MCUB (BioGRID) [PMID 32877691]; MCUR1 (BioGRID) [PMID 32877691]; MDH2 (BioGRID) [PMID 32877691]; METTL15 (BioGRID) [PMID 32877691]; METTL17 (BioGRID) [PMID 32877691]; MGST3 (IntAct) [PMID 29568061]; MRM1 (BioGRID) [PMID 29568061]; MRPL11 (BioGRID) [PMID 32877691]; MRPL58 (BioGRID) [PMID 32877691]; MRPS26 (BioGRID) [PMID 32877691]; MRRF (BioGRID) [PMID 32877691]; MTG2 (BioGRID) [PMID 32877691]; MTIF2 (BioGRID) [PMID 32877691]; MTIF3 (BioGRID) [PMID 32877691]; MTRES1 (BioGRID) [PMID 32877691]; MTRF1 (BioGRID) [PMID 32877691]; MTRF1L (BioGRID) [PMID 32877691]; MYC (BioGRID) [PMID 29467282]; NCBP3 (IntAct) [PMID 26382858]; NPLOC4 (BioGRID) [PMID 22863883]; NTRK1 (BioGRID) [PMID 25921289]; PDHA1 (BioGRID) [PMID 34079125]; PDK1 (IntAct/BioGRID) [PMID 29568061]; PDLIM5 (BioGRID) [PMID 22863883].
PDE12 interacts with PGGT1B (BioGRID) [PMID 22863883]; PMPCA (BioGRID) [PMID 32877691]; PMPCB (BioGRID) [PMID 32877691]; PNPT1 (BioGRID) [PMID 33961781]; PRKN (BioGRID) [PMID 35256949, 35509820, 35987950]; RAD23B (BioGRID) [PMID 22863883]; RHOG (BioGRID) [PMID 31871319]; RNF123 (BioGRID) [PMID 29676528]; RPUSD4 (BioGRID) [PMID 32877691]; RTN4IP1 (BioGRID) [PMID 33961781]; SAE1 (BioGRID) [PMID 22863883]; SGTB (IntAct/BioGRID) [PMID 26496610]; SIRT4 (IntAct) [PMID 25525879]; SMAD4 (BioGRID) [PMID 31932471]; SORT1 (IntAct/BioGRID) [PMID 26496610]; SSBP1 (BioGRID) [PMID 32877691]; STAT6 (BioGRID) [PMID 22863883]; STAU1 (BioGRID) [PMID 30948266]; SURF1 (BioGRID) [PMID 32877691]; TACO1 (BioGRID) [PMID 32877691]; TBRG4 (BioGRID) [PMID 32877691]; TFAM (BioGRID) [PMID 32877691]; TMEM70 (BioGRID) [PMID 32877691]; TP53 (BioGRID) [PMID 32807901]; TRAP1 (BioGRID) [PMID 34079125].
PDE12 interacts with TRIM28 (BioGRID) [PMID 29955894]; TRIM67 (BioGRID) [PMID 36215168]; TRMT61B (IntAct/BioGRID) [PMID 29568061]; TSFM (BioGRID) [PMID 32877691]; TUFM (BioGRID) [PMID 32877691]; UBA2 (BioGRID) [PMID 22863883]; UBC (BioGRID) [PMID 16196087, 23314748, 28190767]; UBL4A (IntAct/BioGRID) [PMID 19615732]; UBQLN2 (BioGRID) [PMID 22863883]; VWA8 (BioGRID) [PMID 32877691]; WDR4 (BioGRID) [PMID 22863883]; WDR5 (BioGRID) [PMID 33022573]; XPNPEP1 (BioGRID) [PMID 22863883]; ZNF131 (BioGRID) [PMID 33961781]; ZRANB1 (BioGRID) [PMID 33853758, 35944360].